# NIRAPARIB

Organism: Homo sapiens
Source: Harmonizome dataset DGIdb Drug Targets 2026
Set type: drug
Association: protein-drug associations by data aggregation and curation
Measurement: association by data aggregation

Genes (16):
- SLFN11 (schlafen family member 11)
- ARID1B (AT-rich interaction domain 1B)
- RAD51D (RAD51 paralog D)
- PARP2 (poly(ADP-ribose) polymerase 2)
- ASAH1 (N-acylsphingosine amidohydrolase 1)
- PARP1 (poly(ADP-ribose) polymerase 1)
- BRCA2 (BRCA2 DNA repair associated)
- RAD51C (RAD51 paralog C)
- MYCN (MYCN proto-oncogene, bHLH transcription factor)
- RB1 (RB transcriptional corepressor 1)
- ATR (ATR checkpoint kinase)
- BRCA1 (BRCA1 DNA repair associated)
- ATM (ATM serine/threonine kinase)
- CHEK2 (checkpoint kinase 2)
- PTEN (phosphatase and tensin homolog)
- IDH1 (isocitrate dehydrogenase (NADP(+)) 1)

Link: https://dgidb.org/results?searchType=drug&searchTerms=NIRAPARIB
